Organism: Homo sapiens
Source: Harmonizome dataset PID Pathways
Set type: pathway
Association: protein-pathway associations from curated pathways
Measurement: association by literature curation

Genes (44):
AP1B1, APOB, AR, ATP5PF, BRCA1, C4BPB, CDKN1B, CEBPB, COL18A1, CREBBP, CYP2C18, DSCAM, EP300, ESR1, FOS, FOXA1, FOXA2, FOXA3, GCG, INS, JUN, KLK3, NCOA3, NDUFV3, NFIA,
NFIB, NFIC, NKX3-1, NR2F2, NRIP1, PISD, POU2F1, PRDM15, SCGB1A1, SERPINA1, SFTPA1, SFTPA2, SFTPD, SHH, SOD1, SP1, TFF1, VTN, XBP1

Gene set: FOXA1 transcription factor network
Link: http://public.ndexbio.org/#/network/aa3927b7-6192-11e5-8ac5-06603eb7f303
